# lethal multiple pterygium syndrome

Organism: Homo sapiens
Source: GenCC gene-disease validity submissions

Genes (5):
- CHRNA1 (cholinergic receptor nicotinic alpha 1 subunit): limited (autosomal recessive, Labcorp Genetics (formerly Invitae)) PMID:18252226 PMID:23037934; supportive (autosomal recessive, Orphanet) PMID:18252226; strong (autosomal recessive, G2P)
- CHRND (cholinergic receptor nicotinic delta subunit): strong (autosomal recessive, Labcorp Genetics (formerly Invitae)) PMID:11435464 PMID:18252226; supportive (autosomal recessive, Orphanet) PMID:18252226
- CHRNG (cholinergic receptor nicotinic gamma subunit): strong (autosomal recessive, Labcorp Genetics (formerly Invitae)) PMID:16826520; supportive (autosomal recessive, Orphanet) PMID:16826531
- NEB (nebulin): supportive (autosomal recessive, Orphanet) PMID:28336317
- RYR1 (ryanodine receptor 1): supportive (autosomal recessive, Orphanet) PMID:26932181

Identifier: MONDO:0009668
